Prieto syndrome
Xenopus laevis, Alliance of Genome Resources disease annotations

A syndromic X-linked intellectual disability characterized by intellectual disability, facial dysmorphism, patella luxation, clinodactyly, subcortical cerebral atrophy, and abnormal growth of the teeth that has material basis in hemizygous mutation in the WNK3 gene on chromosome Xp11.

Identifier: DOID:0060805
Synonyms: MRXS2; Prieto-Badia-Mulas syndrome; Prieto X-linked mental retardation syndrome; PRS; WNK3-RELATED CONDITION; X-linked dysmorphic syndrome with mental retardation
Parent terms: is a syndromic X-linked intellectual disability; is a X-linked recessive disease; is a syndrome; is a Craniofacial Abnormalities
Evidence codes: IEA electronic annotation

Associated genes (2):
- wnk3.L (WNK lysine deficient protein kinase 3 L homeolog): implicated via orthology, IEA based on WNK3 (Hsa)
- wnk3.S (WNK lysine deficient protein kinase 3 S homeolog): implicated via orthology, IEA based on WNK3 (Hsa)
